Relations of Homo sapiens BCAS1 in MSigDB transcription factor motif sets, through Pathway Commons

BCAS1 has its expression controlled by CEBPG; FOXA1.